Organism: Homo sapiens
Source: Harmonizome dataset GeneRIF Biological Term Annotations
Set type: biological term
Association: gene-biological term associations from literature-supported statements describing functions of genes
Measurement: association by literature curation

Genes (7):
- APP (amyloid beta precursor protein)
- AURKA (aurora kinase A)
- AURKB (aurora kinase B)
- CLCNKB (chloride voltage-gated channel Kb)
- EGLN2 (egl-9 family hypoxia inducible factor 2)
- KEAP1 (kelch like ECH associated protein 1)
- SQSTM1 (sequestosome 1)

Gene set: assigns
